SMURF1
Homo sapiens, miEAA, miRTarBase mature

microRNAs (8):
hsa-miR-424-5p hsa-miR-15a-5p hsa-miR-497-5p hsa-miR-140-5p hsa-miR-195-5p hsa-miR-17-5p hsa-miR-16-5p hsa-miR-15b-5p
